# lead ion binding

Organism: Mus musculus
Source: Gene Ontology annotations
Aspect: molecular function
Evidence codes: IEA electronic annotation; ISO sequence orthology; ISS sequence or structural similarity

Binding to lead (Pb) ions.

Genes annotated directly (5):
- Alad (aminolevulinate, delta-, dehydratase): enables, ISO
- Plscr1 (phospholipid scramblase 1): enables, ISS; ISO
- Plscr1l1 (phospholipid scramblase 1 like 1): enables, ISO
- Plscr2 (phospholipid scramblase 2): enables, ISO
- Plscr3 (phospholipid scramblase 3): enables, ISS; IEA; ISO

Identifier: GO:0032791
Parent terms: is a metal ion binding
